Organism: Mus musculus
Source: CellMarker 2.0
Tissue: Small intestine
Condition: normal

Marker genes (2):
- Cd160 (CD160 antigen): experiment (PMID 33686285)
- Cd7 (CD7 antigen): experiment (PMID 33686285)

Cell type: Regulatory CD8+ T cell, Small intestine
Papers: Stepwise chromatin and transcriptional acquisition of an intraepithelial lymphocyte program. Nature immunology 2021 (PMID 33686285)
